Regulator (lncRNA or gene): LINC81507
Species: Homo sapiens
Database: LncTarD

Positively regulated targets (1):
- CAV1 (caveolin 1): Non-small cell lung cancer, ceRNA(miR-199b-5p), cell growth(-);cell proliferation(-);cell migration(-);epithelial to mesenchymal transition(-);STAT3 signaling pathway(-); PMID 31296840
